GOBP_NEGATIVE_REGULATION_OF_TRANSMEMBRANE_TRANSPORT
Homo sapiens, MSigDB 2026.2.Hs, GO biological process

negative regulation of transmembrane transport

Exact source: GO:0034763

Members (124):
- ADAM23 (ADAM metallopeptidase domain 23)
- AGT (angiotensinogen)
- AKT1 (AKT serine/threonine kinase 1)
- AKT2 (AKT serine/threonine kinase 2)
- ANK3 (ankyrin 3)
- APPL2 (adaptor protein, phosphotyrosine interacting with PH domain and leucine zipper 2)
- ARL6IP5 (ARF like GTPase 6 interacting protein 5)
- ATP1A2 (ATPase Na+/K+ transporting subunit alpha 2)
- BIN1 (bridging integrator 1)
- CACNA1F (calcium voltage-gated channel subunit alpha1 F)
- CALCA (calcitonin related polypeptide alpha)
- CALM1 (calmodulin 1)
- CALM2 (calmodulin 2)
- CALM3 (calmodulin 3)
- CAMK2D (calcium/calmodulin dependent protein kinase II delta)
- CARTPT (CART prepropeptide)
- CAV1 (caveolin 1)
- CAV3 (caveolin 3)
- CBARP (CACN subunit beta associated regulatory protein)
- CERS1 (ceramide synthase 1)
- CLDN3 (claudin 3)
- COMMD1 (copper metabolism domain containing 1)
- CRBN (cereblon)
- CRHR1 (corticotropin releasing hormone receptor 1)
- CTNND1 (catenin delta 1)
- CTTNBP2NL (CTTNBP2 N-terminal like)
- ENPP1 (ectonucleotide pyrophosphatase/phosphodiesterase 1)
- EPO (erythropoietin)
- FKBP1B (FKBP prolyl isomerase 1B)
- FMR1 (fragile X messenger ribonucleoprotein 1)
- GOPC (golgi associated PDZ and coiled-coil motif containing)
- GPR35 (G protein-coupled receptor 35)
- GRB10 (growth factor receptor bound protein 10)
- GSK3A (glycogen synthase kinase 3 alpha)
- GSTO1 (glutathione S-transferase omega 1)
- HAMP (hepcidin antimicrobial peptide)
- IL1B (interleukin 1 beta)
- INPP5K (inositol polyphosphate-5-phosphatase K)
- IRS2 (insulin receptor substrate 2)
- ISCU (iron-sulfur cluster assembly enzyme)
- KCNE1 (potassium voltage-gated channel subfamily E regulatory subunit 1)
- KCNE2 (potassium voltage-gated channel subfamily E regulatory subunit 2)
- KCNE3 (potassium voltage-gated channel subfamily E regulatory subunit 3)
- KCNE5 (potassium voltage-gated channel subfamily E regulatory subunit 5)
- KCNH2 (potassium voltage-gated channel subfamily H member 2)
- KCNQ1 (potassium voltage-gated channel subfamily Q member 1)
- KCNRG (potassium channel regulator)
- LEP (leptin)
- LGI1 (leucine rich glioma inactivated 1)
- MCUB (mitochondrial calcium uniporter dominant negative subunit beta)
- MIR1-1 (microRNA 1-1)
- MIR103A1 (microRNA 103a-1)
- MIR107 (microRNA 107)
- MIR129-1 (microRNA 129-1)
- MIR133A1 (microRNA 133a-1)
- MIR133B (microRNA 133b)
- MIR143 (microRNA 143)
- MIR185 (microRNA 185)
- MIR186 (microRNA 186)
- MIR192 (microRNA 192)
- MIR200C (microRNA 200c)
- MIR208A (microRNA 208a)
- MIR208B (microRNA 208b)
- MIR212 (microRNA 212)
- MIR24-1 (microRNA 24-1)
- MIR26A1 (microRNA 26a-1)
- MIR29B1 (microRNA 29b-1)
- MIR30D (microRNA 30d)
- MIR326 (microRNA 326)
- MIR328 (microRNA 328)
- MIR34A (microRNA 34a)
- MIR34B (microRNA 34b)
- MIR448 (microRNA 448)
- MIR451A (microRNA 451a)
- MIR495 (microRNA 495)
- MIR499A (microRNA 499a)
- MIR508 (microRNA 508)
- MIR873 (microRNA 873)
- MIR9-1 (microRNA 9-1)
- MMP9 (matrix metallopeptidase 9)
- NEDD4 (NEDD4 E3 ubiquitin protein ligase)
- NEDD4L (NEDD4 like E3 ubiquitin protein ligase)
- NOS1 (nitric oxide synthase 1)
- NTSR1 (neurotensin receptor 1)
- OAZ1 (ornithine decarboxylase antizyme 1)
- OAZ2 (ornithine decarboxylase antizyme 2)
- OAZ3 (ornithine decarboxylase antizyme 3)
- OSR1 (odd-skipped related transcription factor 1)
- PCSK9 (proprotein convertase subtilisin/kexin type 9)
- PEA15 (proliferation and apoptosis adaptor protein 15)
- PID1 (phosphotyrosine interaction domain containing 1)
- PLN (phospholamban)
- PPP3CA (protein phosphatase 3 catalytic subunit alpha)
- PPP3CB (protein phosphatase 3 catalytic subunit beta)
- PPP3CC (protein phosphatase 3 catalytic subunit gamma)
- PPP3R1 (protein phosphatase 3 regulatory subunit B, alpha)
- PPP3R2 (protein phosphatase 3 regulatory subunit B, beta)
- PRKCB (protein kinase C beta)
- PRKCE (protein kinase C epsilon)
- RGS2 (regulator of G protein signaling 2)
- RGS4 (regulator of G protein signaling 4)
- RSC1A1
- SELENOS (selenoprotein S)
- SESTD1 (SEC14 and spectrin domain containing 1)
- SIRT6 (sirtuin 6)
- SLC26A5 (solute carrier family 26 member 5)
- SLC30A1 (solute carrier family 30 member 1)
- SLC43A1 (solute carrier family 43 member 1)
- SLC43A2 (solute carrier family 43 member 2)
- SLN (sarcolipin)
- STK39 (serine/threonine kinase 39)
- TCAF2 (TRPM8 channel associated factor 2)
- TGFB1 (transforming growth factor beta 1)
- THBS1 (thrombospondin 1)
- TLR9 (toll like receptor 9)
- TMBIM6 (transmembrane BAX inhibitor motif containing 6)
- TNF (tumor necrosis factor)
- UBQLN1 (ubiquilin 1)
- UBR3 (ubiquitin protein ligase E3 component n-recognin 3)
- UCP2 (uncoupling protein 2)
- VDAC1 (voltage dependent anion channel 1)
- WWP2 (WW domain containing E3 ubiquitin protein ligase 2)
- YWHAE (tyrosine 3-monooxygenase/tryptophan 5-monooxygenase activation protein epsilon)
- YWHAQ (tyrosine 3-monooxygenase/tryptophan 5-monooxygenase activation protein theta)
